Signature: InVitro_Skotheim05_15genes_UpRegulated
Species: Homo sapiens
Database: GeneSigDB
Description: Table 4a. The most significantly up-regulated genes  in the undifferentiated and pluripotent embryonal carcinomas compared with the differentiated tissue samples 
Tissue: In Vitro
Study organism: Human
Platform: Agilent_Human1A
Source paper: PMID 15994931, Table4a1

Genes (13):
DNMT3B, VSNL1, MT1F, MT1H, POU5F1, DNMT3L, MT2A, GAL, BCAT1, APEH, JARID2, NANOG, DPPA4
